Organism: Homo sapiens
Source: Probes & Drugs

Targets (31):
- ADRA2B (adrenoceptor alpha 2B): biochemical pActivity 5.76; cellular pActivity 5.82
- LMGT2: biochemical pActivity 5.17
- KDM1A (lysine demethylase 1A): biochemical pActivity 7.14; cellular pActivity 7.14
- SLC6A2 (solute carrier family 6 member 2): biochemical pActivity 6.92
- FBXO3 (F-box protein 3): biochemical pActivity 4.8
- HRH3 (histamine receptor H3): biochemical pActivity 7.08
- RECQL (RecQ like helicase): biochemical pActivity 4.93
- RORC (RAR related orphan receptor C): biochemical pActivity 5.0
- ADRA1D (adrenoceptor alpha 1D): biochemical pActivity 5.76
- SLC2A1 (solute carrier family 2 member 1): biochemical pActivity 5.24
- HT1: biochemical pActivity 5.23
- HTR1D (5-hydroxytryptamine receptor 1D): biochemical pActivity 5.79
- TMEM97 (transmembrane protein 97): biochemical pActivity 6.03
- DRD1 (dopamine receptor D1): biochemical pActivity 5.34
- CHRM1 (cholinergic receptor muscarinic 1): biochemical pActivity 6.14
- BLM (BLM RecQ like helicase): biochemical pActivity 4.6
- ADRB2 (adrenoceptor beta 2): biochemical pActivity 6.09
- SLC6A3 (solute carrier family 6 member 3): biochemical pActivity 6.35
- SIGMAR1 (sigma receptor chaperone 1): biochemical pActivity 6.38
- SLC6A4 (solute carrier family 6 member 4): biochemical pActivity 5.94
- ADRA2C (adrenoceptor alpha 2C): antagonist; biochemical pActivity 7.35; cellular pActivity 7.55
- ADRA1A (adrenoceptor alpha 1A): biochemical pActivity 5.8
- HTR6 (5-hydroxytryptamine receptor 6): biochemical pActivity 6.42
- APLNR (apelin receptor): cellular pActivity 5.45
- HTR7 (5-hydroxytryptamine receptor 7): biochemical pActivity 6.38
- ADRA2A (adrenoceptor alpha 2A): biochemical pActivity 5.64; cellular pActivity 5.5
- HRH1 (histamine receptor H1): biochemical pActivity 6.39
- GPR65 (G protein-coupled receptor 65): cellular pActivity 5.9
- ADRA1B (adrenoceptor alpha 1B): biochemical pActivity 5.57
- GLA (galactosidase alpha): biochemical pActivity 4.45
- CHRM2 (cholinergic receptor muscarinic 2): biochemical pActivity 6.69

Compound: JP1302
